# GABA-A receptor complex

Organism: Macaca mulatta
Source: Gene Ontology annotations
Aspect: cellular component
Evidence codes: IBA biological aspect of ancestor; IEA electronic annotation; ISS sequence or structural similarity

A protein complex which is capable of GABA-A receptor activity. In human, it is usually composed of either two alpha, two beta and one gamma chain of the GABA-A receptor subunits or 5 chains of the GABA-A receptor subunits rho1-3 (formally known as GABA-C receptor).

Genes annotated directly (4):
- GABRA1 (gamma-aminobutyric acid type A receptor subunit alpha1): part of, IEA; IBA
- GABRA2 (gamma-aminobutyric acid type A receptor subunit alpha2): part of, IEA; IBA
- GABRB2 (gamma-aminobutyric acid type A receptor subunit beta2): part of, IEA; IBA; ISS
- GABRB3 (gamma-aminobutyric acid type A receptor subunit beta3): part of, IEA; IBA

Genes annotated directly: part of, IBA (8):
- GABRA6 (gamma-aminobutyric acid type A receptor subunit alpha6)
- GABRG1 (gamma-aminobutyric acid type A receptor subunit gamma1)
- GABRG3 (gamma-aminobutyric acid type A receptor subunit gamma3)
- GABRP (gamma-aminobutyric acid type A receptor subunit pi)
- GABRQ (gamma-aminobutyric acid type A receptor subunit theta)
- GABRR1 (gamma-aminobutyric acid type A receptor subunit rho1)
- GABRR2 (gamma-aminobutyric acid type A receptor subunit rho2)
- GABRR3 (gamma-aminobutyric acid type A receptor subunit rho3)

Genes annotated directly: part of, IBA; IEA (7):
- GABRA3 (gamma-aminobutyric acid type A receptor subunit alpha3)
- GABRB1 (gamma-aminobutyric acid type A receptor subunit beta1)
- GABRA5 (gamma-aminobutyric acid type A receptor subunit alpha5)
- GABRA4 (gamma-aminobutyric acid type A receptor subunit alpha4)
- GABRG2 (gamma-aminobutyric acid type A receptor subunit gamma2)
- GABRD (gamma-aminobutyric acid type A receptor subunit delta)
- GABRE (gamma-aminobutyric acid type A receptor subunit epsilon)

Identifier: GO:1902711
Parent terms: is a GABA receptor complex
